# Alkaline phosphatase raised

Organism: Homo sapiens
Source: Enrichr library DisGeNET
Set type: genes associated with a disease
Resource: https://www.disgenet.org

Genes (43):
- ABCB11 (ATP binding cassette subfamily B member 11)
- ABCB4 (ATP binding cassette subfamily B member 4)
- AKR1D1 (aldo-keto reductase family 1 member D1)
- CHEK2 (checkpoint kinase 2)
- COG4 (component of oligomeric golgi complex 4)
- CYP27B1 (cytochrome P450 family 27 subfamily B member 1)
- CYP2R1 (cytochrome P450 family 2 subfamily R member 1)
- CYP7B1 (cytochrome P450 family 7 subfamily B member 1)
- ELMO2 (engulfment and cell motility 2)
- FAM20C (FAM20C golgi associated secretory pathway kinase)
- FGF23 (fibroblast growth factor 23)
- FKBP10 (FKBP prolyl isomerase 10)
- HNF4A (hepatocyte nuclear factor 4 alpha)
- HNRNPA1 (heterogeneous nuclear ribonucleoprotein A1)
- HNRNPA2B1 (heterogeneous nuclear ribonucleoprotein A2/B1)
- IL12A (interleukin 12A)
- IL12RB1 (interleukin 12 receptor subunit beta 1)
- IRF5 (interferon regulatory factor 5)
- LBR (lamin B receptor)
- MMEL1 (membrane metalloendopeptidase like 1)
- PGAP2 (post-GPI attachment to proteins 2)
- PGAP3 (post-GPI attachment to proteins phospholipase 3)
- PHEX (phosphate regulating endopeptidase X-linked)
- PIGO (phosphatidylinositol glycan anchor biosynthesis class O)
- PIGW (phosphatidylinositol glycan anchor biosynthesis class W)
- PIGY (phosphatidylinositol glycan anchor biosynthesis class Y)
- POU2AF1 (POU class 2 homeobox associating factor 1)
- PTH1R (parathyroid hormone 1 receptor)
- RB1 (RB transcriptional corepressor 1)
- SLC2A2 (solute carrier family 2 member 2)
- SLC34A3 (solute carrier family 34 member 3)
- SOST (sclerostin)
- SPIB (Spi-B transcription factor)
- SQSTM1 (sequestosome 1)
- TCIRG1 (T cell immune regulator 1, ATPase H+ transporting V0 subunit a3)
- TNFRSF11A (TNF receptor superfamily member 11a)
- TNFRSF11B (TNF receptor superfamily member 11b)
- TNFSF15 (TNF superfamily member 15)
- TNPO3 (transportin 3)
- TP53 (tumor protein p53)
- VCP (valosin containing protein)
- VDR (vitamin D receptor)
- ZNF687 (zinc finger protein 687)
